Set: osmotic
Species: Homo sapiens
Database: Harmonizome dataset GeneRIF Biological Term Annotations
Set type: biological term
Association: gene-biological term associations from literature-supported statements describing functions of genes
Measurement: association by literature curation

Genes (48):
- SNCA (synuclein alpha)
- NGFR (nerve growth factor receptor)
- HGF (hepatocyte growth factor)
- SOX9 (SRY-box transcription factor 9)
- GJA1 (gap junction protein alpha 1)
- OXSR1 (oxidative stress responsive kinase 1)
- MLC1 (modulator of VRAC current 1)
- CIDEC (cell death inducing DFFA like effector c)
- MTOR (mechanistic target of rapamycin kinase)
- ATP1B1 (ATPase Na+/K+ transporting subunit beta 1)
- AXL (AXL receptor tyrosine kinase)
- ACTR3 (actin related protein 3)
- MAP3K3 (mitogen-activated protein kinase kinase kinase 3)
- SLC12A2 (solute carrier family 12 member 2)
- CYP2E1 (cytochrome P450 family 2 subfamily E member 1)
- TRPM7 (transient receptor potential cation channel subfamily M member 7)
- KLRK1 (killer cell lectin like receptor K1)
- AQP1 (aquaporin 1 (Colton blood group))
- WNK1 (WNK lysine deficient protein kinase 1)
- AQP2 (aquaporin 2)
- STK39 (serine/threonine kinase 39)
- MAP3K7 (mitogen-activated protein kinase kinase kinase 7)
- TRPV4 (transient receptor potential cation channel subfamily V member 4)
- ACTR2 (actin related protein 2)
- PRKCG (protein kinase C gamma)
- ADD2 (adducin 2)
- STXBP2 (syntaxin binding protein 2)
- MVP (major vault protein)
- HMOX1 (heme oxygenase 1)
- AGT (angiotensinogen)
- NFAT5 (nuclear factor of activated T cells 5)
- MAPK9 (mitogen-activated protein kinase 9)
- SLC12A1 (solute carrier family 12 member 1)
- CSF3 (colony stimulating factor 3)
- ILK (integrin linked kinase)
- APOL1 (apolipoprotein L1)
- JUN (Jun proto-oncogene, AP-1 transcription factor subunit)
- TAOK2 (TAO kinase 2)
- HTN3 (histatin 3)
- CACNA1D (calcium voltage-gated channel subunit alpha1 D)
- NFKB1 (nuclear factor kappa B subunit 1)
- RPTOR (regulatory associated protein of MTOR complex 1)
- SLC9A1 (solute carrier family 9 member A1)
- BDNF (brain derived neurotrophic factor)
- EGFR (epidermal growth factor receptor)
- MAPK8 (mitogen-activated protein kinase 8)
- AQP4 (aquaporin 4)
- VEGFA (vascular endothelial growth factor A)
